Proteins Involved in Medulloblastoma
Homo sapiens, Enrichr library Elsevier Pathway Collection

Set type: genes taking part in a curated pathway
Resource: http://www.transgene.ru/disease-pathways/

Genes (68):
MCM2, ERBB4, AMH, MYCN, NTRK3, TNFSF10, PAX5, HSP90AA1, HGF, KCTD11, E2F1, TFAP2A, TGFB1, MMP9, HES1, CTNNB1, GH1, AKT1, MET, FGF2, MAPK1, JUN, TP53, BRCA2, ESR2,
IFNG, SHH, CDH2, SMO, NNAT, NOTCH1, HIC1, HPSE, MYC, ERBB2, IGF1R, BCL2, RAC1, BIRC5, MCM7, PDGFC, RASSF1, MAOA, PARP1, IGF2, STAT2, MCM3, MEF2A, BMI1, GLI1,
ADCYAP1, IRS1, IL6, ATOH1, CDKN1B, CCND1, NGF, TGFB2, CXCR4, KLRA1P, CDKN2C, ZIC1, PTCH1, PTCH2, FOXO1, IGF1, NANOG, MAPK7
